# yolk

Organism: Drosophila melanogaster
Source: FlyBase phenotype annotations (phenotypic class, or the anatomical structure affected)

The nutritive substance contained in the egg.

Genes whose perturbation gives this phenotype (15):
- mrva (minerva): mrva<EP3102> (embryonic stage 12) PMID:30910009
- C1GalTA (Core 1 Galactosyltransferase A): C1GalTA<2.1> (embryonic stage 12) PMID:30910009
- lilli (lilliputian): lilli<XS575> (germline clone) PMID:11171404
- loco (locomotion defects): loco<371> PMID:11731228
- Phb1 (Prohibitin 1): Phb1<13> PMID:8683095
- Qsox1 (Quiescin sulfhydryl oxidase 1): Qsox1<KG04615> (embryonic stage 12) PMID:30910009
- boca (boca): boca<1> (germline clone) PMID:12581524
- spg (sponge): spg<unspecified> (maternal effect) PMID:28305343
- atos (atossa): atos<BG02278> PMID:35319107
- Sec5 (Secretory 5): Sec5<E13> (germline clone) PMID:15955846
- sna (snail): sna<a.cBa> PMID:3683556
- ecd (ecdysoneless): ecd<1>
- twe (twine): twe<1> PMID:18927152
- capt (capulet): capt<unspecified> PMID:10985383
- sisA (sisterless A): sisA<5> PMID:10790394

Identifier: FBbt:00000035
Parent terms: is a cell component; part of egg
